Organism: Homo sapiens
Source: miEAA, miRTarBase mature

microRNAs (9):
- hsa-miR-6752-3p
- hsa-miR-1281
- hsa-miR-7977
- hsa-miR-6499-5p
- hsa-miR-124-3p
- hsa-miR-6746-3p
- hsa-miR-181d-3p
- hsa-miR-615-3p
- hsa-miR-6778-3p

microRNA set: SECTM1
